# isomerase activity

Organism: Xenopus tropicalis
Source: Gene Ontology annotations
Aspect: molecular function
Further genes annotated only to more specific terms: 353
Evidence codes: IEA electronic annotation

Catalysis of the geometric or structural changes within one molecule. Isomerase is the systematic name for any enzyme of EC class 5.

Genes annotated directly: enables, IEA (20):
gpi, fkbp9, fkbp11, ech1, fkbp1b, pin1, fkbp10, renbp, fkbp1a, fkbp7, LOC100492768, mmut, fkbp15, fkbp6, galm, fkbp8, fkbp3, fkbp4, fkbp14, fkbp2

Identifier: GO:0016853
Parent terms: is a catalytic activity
Child terms with annotated genes: racemase and epimerase activity (13); cis-trans isomerase activity (40); intramolecular oxidoreductase activity (40); intramolecular transferase activity (26); intramolecular lyase activity (1); macromolecular conformation isomerase activity (253)
